Organism: Saccharomyces cerevisiae
Source: YeastCyc, ConsensusPathDB

Genes (5):
- ECI1 (dodecenoyl-CoA isomerase)
- FOX2 (bifunctional hydroxyacyl-CoA dehydrogenase/enoyl-CoA hydratase FOX2)
- POT1 (acetyl-CoA C-acyltransferase)
- POX1 (acyl-CoA oxidase)
- SPS19 (2,4-dienoyl-CoA reductase (NADPH))

Pathway: 10-trans-heptadecenoyl-CoA degradation (reductase-dependent)
